GO term: positive regulation of protein catabolic process
Species: Bos taurus
Database: Gene Ontology annotations
Description: Any process that activates or increases the frequency, rate or extent of the chemical reactions and pathways resulting in the breakdown of a protein by the destruction of the native, active configuration, with or without the hydrolysis of peptide bonds.
Identifier: GO:0045732
Synonyms: positive regulation of cellular protein breakdown; positive regulation of cellular protein catabolic process; positive regulation of cellular protein catabolism; positive regulation of cellular protein degradation; positive regulation of protein breakdown; positive regulation of protein catabolism
Parent terms: is a positive regulation of catabolic process; is a regulation of protein catabolic process; is a positive regulation of protein metabolic process
Regulates: positively regulates protein catabolic process
Child terms with annotated genes: positive regulation of low-density lipoprotein particle receptor catabolic process (1); positive regulation of membrane protein ectodomain proteolysis (6); positive regulation of proteasomal protein catabolic process (56); positive regulation of protein catabolic process in the vacuole (4); positive regulation of ubiquitin-dependent protein catabolic process (49)
Aspect: biological process
Evidence codes: IBA biological aspect of ancestor; IDA direct assay; IEA electronic annotation; ISS sequence or structural similarity

Genes annotated directly (4):
- ASB11 (ankyrin repeat and SOCS box containing 11): involved in, IBA
- ASB5 (ankyrin repeat and SOCS box containing 5): involved in, IBA
- ASB9 (ankyrin repeat and SOCS box containing 9): involved in, IBA
- VIP (vasoactive intestinal peptide): involved in, IDA PMID:9603988; IEA

Genes annotated directly: involved in, IEA (25):
DTL, VPS35, SGSM3, NKD1, VGLL4, TNFAIP3, UFL1, CUL4A, DCAF1, VCP, FAF1, SOX17, SNF8, DAB2IP, RILP, DDRGK1, AXIN1, MSN, OAZ2, MYLIP, HSPA5, STX5, AMER1, SORL1, OAZ3

Genes annotated directly: involved in, ISS (4):
- CSNK2A1 (casein kinase 2 alpha 1)
- FOXO1 (forkhead box O1)
- GJA1 (gap junction protein alpha 1)
- OAZ1 (ornithine decarboxylase antizyme 1)

Further genes annotated to more specific terms (70):
- IFNG (interferon gamma)
- L3MBTL3 (L3MBTL histone methyl-lysine binding protein 3)
- CLU (clusterin)
- SIK2 (salt inducible kinase 2)
- SOCS4 (suppressor of cytokine signaling 4)
- FBXW8 (F-box and WD repeat domain containing 8)
- SH3RF2 (SH3 domain containing ring finger 2)
- ECSCR (endothelial cell surface expressed chemotaxis and apoptosis regulator)
- CCDC22 (coiled-coil domain containing 22)
- PPEF1 (protein phosphatase with EF-hand domain 1)
- SOCS5 (suppressor of cytokine signaling 5)
- TMTC3 (transmembrane O-mannosyltransferase targeting cadherins 3)
- CCDC6 (coiled-coil domain containing 6)
- CDC20 (cell division cycle 20)
- USP5 (ubiquitin specific peptidase 5)
- DET1 (DET1 partner of COP1 E3 ubiquitin ligase)
- RNF139 (ring finger protein 139)
- ADRA2A (adrenoceptor alpha 2A)
- UBQLN2 (ubiquilin 2)
- GSK3A (glycogen synthase kinase 3 alpha)
- GABARAP (GABA type A receptor-associated protein)
- RNFT1 (ring finger protein, transmembrane 1)
- DVL1 (dishevelled segment polarity protein 1)
- FBXW7 (F-box and WD repeat domain containing 7)
- LAPTM5 (lysosomal protein transmembrane 5)
- MARCHF2 (membrane associated ring-CH-type finger 2)
- TGFB1I1 (transforming growth factor beta 1 induced transcript 1)
- IL1B (interleukin 1 beta)
- APOE (apolipoprotein E)
- RACK1 (receptor for activated C kinase 1)
- SIRT1 (sirtuin 1)
- OSBPL7 (oxysterol binding protein like 7)
- PIAS1 (protein inhibitor of activated STAT 1)
- PACSIN3 (protein kinase C and casein kinase substrate in neurons 3)
- UBQLN1 (ubiquilin 1)
- USP13 (ubiquitin specific peptidase 13)
- MTOR (mechanistic target of rapamycin kinase)
- LRRK2 (leucine rich repeat kinase 2)
- NOP53 (NOP53 ribosome biogenesis factor)
- PLK1 (polo like kinase 1)
- AKT1 (AKT serine/threonine kinase 1)
- DDA1 (DET1 and DDB1 associated 1)
- F1MWI1
- TMEM259 (transmembrane protein 259)
- LRP1 (LDL receptor related protein 1)
- SIRT2 (sirtuin 2)
- HSPA1A (heat shock protein family A (Hsp70) member 1A)
- TRIB2 (tribbles pseudokinase 2)
- CDC20B (cell division cycle 20B)
- SIRT6 (sirtuin 6)
- LOC100139549 (DET1- and DDB1-associated protein 1)
- BCAP29 (B cell receptor associated protein 29)
- NKD2 (NKD inhibitor of WNT signaling pathway 2)
- RNFT2 (ring finger protein, transmembrane 2)
- NEURL3 (neuralized E3 ubiquitin protein ligase 3)
- SET (SET nuclear proto-oncogene)
- TMX1 (thioredoxin related transmembrane protein 1)
- BAG6 (BAG cochaperone 6)
- AXIN2 (axin 2)
- CSNK1D (casein kinase 1 delta)
- PAQR3 (progestin and adipoQ receptor family member 3)
- PRICKLE1 (prickle planar cell polarity protein 1)
- NRDC (nardilysin convertase)
- TRIB3 (tribbles pseudokinase 3)
- PSMD10 (proteasome 26S subunit, non-ATPase 10)
- LDLR (low density lipoprotein receptor)
- MDM2 (MDM2 proto-oncogene)
- PTK2B (protein tyrosine kinase 2 beta)
- GSK3B (glycogen synthase kinase 3 beta)
- NUB1 (negative regulator of ubiquitin like proteins 1)
